Organism: Xenopus laevis
Source: Alliance of Genome Resources disease annotations
Evidence codes: IEA electronic annotation

Associated genes (2):
- tnf.L (tumor necrosis factor L homeolog): implicated via orthology, IEA based on TNF (Hsa)
- tnf.S (tumor necrosis factor S homeolog): implicated via orthology, IEA based on TNF (Hsa)

Disease: farmer's lung
An extrinsic allergic alveolitis which is induced by the inhalation of spores (Aspergillus sp and thermophilic actinomycetes) in dust from moldy hay or straw. It is characterized by sudden onset, fever, cough, expectoration, and breathlessness.
Identifier: DOID:14453
Synonyms: farmer's lungs; farmer lung; farmers lung
Parent terms: is a extrinsic allergic alveolitis; is a Agricultural Workers' Diseases
